Organism: Homo sapiens
Source: Harmonizome dataset GeneRIF Biological Term Annotations
Set type: biological term
Association: gene-biological term associations from literature-supported statements describing functions of genes
Measurement: association by literature curation

Genes (574):
ABCC8, NKAPL, CYP2D6, OPN3, ANK2, CDKN2B, NFATC1, SLC12A1, PIK3CA, SELE, ADIPOR2, PRPF31, KCNN3, OCRL, GTF3C1, ACTN3, TAFAZZIN, IGFBP7, ALOX5, PRKCSH, ENTPD2, SLCO1B3, STAU1, AKAP12, TLR4,
COL8A1, HCN4, ADH1B, AURKB, PEBP1, BIN1, DEFB107A, SDHB, PPARD, REEP3, DMPK, LBX1, OPA1, FBN1, BRCA2, ALK, MC1R, HPS5, HOXA1, TGM2, FSHR, MMP7, APOA1, ISL1, USP7,
CDKAL1, AGO2, FGA, EGF, ADRB1, HMGA2, MLH1, SCN5A, GPR42, CYP4F2, GDAP1, UGT1A1, TCN2, SLC18A2, CDKN2A-AS1, KLF1, NLRP1, GCC2, MIR20A, RHBDF2, TECTA, MIR17, SETX, TSHR, HSPA4,
IL5, DFNB45, BNC2, MTHFR, RFT1, MYO7B, CIITA, CRB2, BRAF, SLC22A2, SDC1, SLC4A11, ERG, SMARCB1, PDYN, IFNG, HLA-DRB1, VEGFA, APOC2, APOE, F5, HTR3C, GCK, BAX, SDHC,
PARK7, NRG1, PTPN22, SPG7, ACAN, CYP21A2, MMP13, GALR3, NBN, NHLRC1, ENO1, LILRA3, KIFC1, FH, LYN, NIPAL4, MZB1, ACAT1, NOTCH2, VCP, IGFBP3, MCCC2, BCL6, NFKB1, MTNR1A,
TNF, RBBP7, EIF2AK3, GIPR, HNF1B, MPO, INSR, CYP19A1, EGFR, CYP3A4, EYA4, MUC1, NR1H2, ALB, DACH1, RPE65, TSNAX, SELENOS, SLC44A2, LEP, AAGAB, PIN1, CHRNA4, TRPM4, TRIM5,
PPARA, TM7SF2, SLC6A19, MAT1A, SERPINE1, ESR2, PTPRT, DLGAP1, EXO1, SHBG, POMT1, ATP1A2, FAS, AVP, SLCO2B1, MYH9, HTR3A, HCN3, DES, COL4A4, YWHAB, EYA1, CETP, NR1I2, ADRA1B,
ATP2C1, DACH2, CYBA, ATXN2, HMBS, NFATC2, C1R, KCNQ1, CD276, COL17A1, RUNX2, ADAMTS9, PDGFRA, CDH1, WFS1, ACSL4, TSN, ITGA2B, ALDOB, PCSK9, KIT, MME, CD14, PRPF8, HBB,
TET2, DCLRE1C, CDKN2A, DYSF, TPM1, FZD4, RDH12, ADAMTS13, SELL, CLDN9, TMPRSS6, UGT1A10, TMBIM4, TRAPPC2, ATL1, STRA6, IQCB1, SIX1, NOS1AP, CLDN16, KRT3, F11, TMPRSS3, AXIN2, PCMT1,
TRA, MDM4, INF2, IRF6, IL33R, GLRA1, PRKN, APOA5, PTGS2, STK11, ZNF384, MYC, GRB2, HCN1, DCN, PRPF3, EDA, APH1A, EPB41, TOP1, NPM1, TP53, BRCA1, HTR3E, TMPRSS2,
GPX1, POLE, MPHOSPH8, OFD1, ACADM, CD40LG, SIRT1, ESR1, JPH3, CYP4V2, CACNA1A, CNGB3, POLB, CYP2C9, HTR3B, ADH4, TAF15, SMPD1, NRL, PGR, SOST, ATP7B, BLM, PHB1, SEC63,
UGT1A3, JAK2, RNASEL, HPS4, SIGMAR1, RARB, KREMEN1, FLT4, SNCA, CFTR, CYP2W1, DRD2, HTR3D, MCCC1, MDC1, ADIPOQ, CREBBP, ABCB4, PYHIN1, PML, HPS1, IL1RAPL2, CNBP, HNF4A, UGT1A7,
DPYD, ZP1, PNPLA1, IRF4, PRKCG, ERBB3, AIRE, NRXN3, DMD, PRKDC, IGF1R, CAMP, MT-ND1, HHEX, NCAM2, NPHP4, GBA1, ABCB11, SEPTIN9, FFAR3, DCK, TNFSF11, BMI1, MTOR, HOTAIR,
STEAP4, KIF7, ZNF711, CASP5, GALNS, EPM2A, DKK3, GNAS, KRAS, COL1A1, HCN2, BRIP1, ADAMTS5, PPT1, PPIA, ADAR, LY96, PRF1, NPHP1, FANCC, MECP2, KLK3, CYP2E1, PTH1R, IGF1,
APP, STAB2, MDM2, CKAP2, TMBIM6, CYP1B1, NPC1, CLCN1, SLC6A4, MSH6, COL3A1, PDX1, DLG3, LMNA, DGUOK, TACSTD2, CRYBG1, ERBB2, PLEC, SH2B3, FOXL2, SLC31A1, PPARGC1A, DRD4, CHCHD6,
DVL1, NR2F2, SLC2A1, KLK2, IL12B, AHR, KLK15, POR, ANOS1, WASHC5, EHMT1, HLA-B, S100A9, LNX1, NEUROD1, ARSA, HEXA, ANK1, STAT1, SH2B1, NR2E3, APOB, WAS, KRIT1, LRRK2,
CDKN1A, RDH10, F13A1, NSD1, SLC1A5, PNP, PCDH15, FAM3D, DCAF6, NF2, LPL, PCSK2, CNGA3, GIPC1, STAT5B, ZFP36, TUBB4A, DKK1, NPHP3, CHST3, HCAR1, HNF1A, E2F6, SLC30A8, OTOF,
SCN1B, FTO, SLC7A9, COLEC12, FGFR1, TGFBR2, BGN, MAPT, TSC2, PKLR, NOS3, NKX2-1, NR3C2, TNFRSF1A, PITRM1, DEFB108C, CACNA1C, FASLG, ABCD1, UBIAD1, ABCG2, GHR, DNASE1L2, VWF, MYOC,
SRR, RPS6KA6, PINK1, TCIRG1, RAD51B, MAP2K1, PTCH1, SLC3A1, MPV17, EFHC1, SPRED1, RFX1, MIR106A, NUP62, FBP1, WT1, IL18, ABCC1, CD36, IL10, CAT, HLCS, HBA1, GAS2L1, HIF1A,
TCF7L2, LDLR, CLDN10, SCP2, CTLA4, CDH2, MYO7A, COL11A1, SDHA, GABRB2, IL33, STEAP1, APOA2, LRP2, LRP5, INSIG1, F8, STAB1, STXBP1, HTT, TAP1, TNKS2, UGT1A9, ARL5B, RGS2,
KCNJ11, RNASE2, FOXD3, PMS2, CLDN6, KRT12, GAMT, FN1, FRMD7, APOC3, INS, CAPN3, B3GLCT, TSC1, AGL, MAP2K4, F2, PAX9, SLC4A1, NPR2, TP63, HEXB, NLRP3, NR4A2, FPR1,
RHO, CFH, COL2A1, CRP, COL7A1, UGT2B7, HLA-DQB1, F10, IGF2BP2, SI, NDUFA11, SCN1A, FMO3, DNASE1L1, SPINK5, MSH2, ALMS1, PRNP, GJB1, GJB2, CAV1, HMG20B, MC4R, CYP17A1, SAA4,
CRYAA, STS, KRT5, CASR, FGFR3, MTNR1B, CLCN5, CLCN7, ACE, DNMT3A, PTEN, FOXC1, HBA2, UGT1A8, BTD, ADIPOR1, NPPB, IL6, S100A1, MC2R, CTNS, RPS6KA1, SLC26A4, BPI

Gene list: six
